Organism: Homo sapiens
Source: ChEA3 tissue library, lymphatic
Content: genes co-expressed with the factor in samples of this tissue

Co-expressed genes (300):
STRAP TUBG1 RP11-500M8.7 MYL12B RP4-641G12.4 GLO1 GOT2P2 REEP5 VPS26A GBA1 GAPDHP23 COPS8 TMEM230 ARL6 FAM32A C14orf39 CHAC2 PRDX3 PGAM1 ACTG1P11 ACTG1P2 MYL12A CLIC1 RP11-651P23.4 KIFBP
RP11-447H19.1 CEP15 GAPDHP71 RP11-64K7.1 PCMT1 CAP1 YWHAQ EEF1A1P15 PPIL1 PSMA1 RP11-234B24.6 TUBB4B NAA20 CTD-2313D3.1 PIGS CDK7 MORN2 ACTBP7 POGLUT2 EIF2S1 TIMM23 TXNDC9 TOR1A STARD3NL SLC16A3
RP11-686D22.7 PARS2 LMAN2L RP11-686D22.3 SARS1 NCSTN AP2B1 IMMT ARHGEF33 PGBD1 POLE3 EIF5A2 PLSCR1 FRG1EP HK1 LDHAP7 PSMB1 TPMT RAP1B PARP4P2 XRCC6 SLC35G1 FBXW9 RAB6A RP11-756P10.3
PFDN1 RPN2 LSM12P1 MINPP1 PIMREG CFL1 RALB MAD2L1BP C1GALT1C1 OAS3 DOLK JAGN1 MSL3B C14orf119 CKLF-CMTM1 GOT2P3 RP11-12M9.4 ANO7 KPNA2 RP11-85G20.2 CTC-448F2.3 PPIA PSMD8 LYPLA1 GAPDHP27
HSPE1-MOB4 FUCA2 RP11-529K1.3 EDC3 RIBC2 PSMD14 GAPDHP69 CS ACAT2 AC007679.1 ACTR10 GTF2H1 NELFE ATP5F1B CD164 RPA2 GSS DDOST EEF1AKMT1 BMS1P15 DHCR7 SDF2 NPM1P12 PMS2P5 TXNDC12
STT3A DPP4 CTA-313A17.3 PSMC3 SELENOT BZW1 HROB VPS37A CDC25C TRIP13 CENPQ TNFSF10 RHOC FKBP1B PIAS3 GHITM EEF1GP8 SPCS2P4 ZWILCH ATG5 RP11-38C17.1 CTAGE11P UBA52P6 PSME2P2 SLC35B2
TSG101 TM9SF1 SLC35F6 TPI1 HAT1 SNRNP27 ACTBP9 NUDT5 NRM FAM174A YWHAZP6 TSEN15 DRG1 RP11-109L13.1 YIPF3 PRMT6 NCR2 FIBP GAPDHP65 FKBPL ELOVL6 RP11-346M5.1 MRPL37 LRRC42 SNX19P3
MSMO1 EIF4A1P4 ARL3 ACTBP14 PSMG1 NDUFS8 ZSWIM3 CMAS SHLD3 GLB1 LGALS1 ID2 C5orf22 CD58 CASP7 GALNT4 AC073465.3 RP11-196I18.3 RP11-193H5.8 PCGF6 AL022067.1 RAN ISOC1 GDE1 RP11-33A14.3
FKBP1C TMEM106C NCR1 CCDC15 GYG1 PDZD11 TIGAR ENO1 ZW10 PSMD1 NPM1P23 EBP VCF1 CLP1 AC254944.1 FPGT ELOVL1 COPS3 CUL2 SNRPB FDFT1 ACTBP1 SNX19P2 VTA1 AAGAB
RP11-154D3.1 RP11-24M17.3 OSTF1 POLE2 GAPDH RSU1 LAMTOR3 POC1A KNSTRN STK24P1 GNG5 TPM3 SUMO3 CENPS-CORT DUSP6 TUBBP6 TRIM21 WDR1 GLRX3 ACTG1P19 ATP6V1D UBE2F-SCLY LINGO4 CCDC74A HOXB6
COX10 TEX30 PPP2R5D SF3B4 AP3M1 TM6SF1 LDHAP3 SRP14 ATP8B4 ZMPSTE24 IER3IP1 COMT MRPS11 MRPS36P1 GAPDHP32 BMS1P16 ARL8B SRP54 CDC23 NABP2 RABIF GAPDHP21 TARS1 STARD4 GOLGA7
RP11-509M23.1 PSMA3 CMTM6 RPSAP9 NQO1 SNX18P7 RBPJ GSKIP RRM2 CISD1 ACAA2 RP11-512M8.5 CCDC74B TAF1B MAP4 DHFRP1 SMIM12 ZNF625-ZNF20 RPP40 MSN REXO2 SFR1 IL32 RORC RPL7AP31

Transcription factor: THAP10 (THAP domain containing 10)
